# microcytic anemia

Organism: Homo sapiens
Source: Rat Genome Database disease ontology annotations
Evidence codes: EXP inferred from experiment; IAGP association of genotype and phenotype; ISS sequence or structural similarity

An anemia that is characterized by a low normal mean corpuscular volume (MCV) (less than 80 fL) and is defined by the presence of small, often hypochromic, red blood cells in a peripheral blood smear.

Genes annotated directly (13):
- DNM2 (dynamin 2): ISS from MouseDO
- CP (ceruloplasmin): IAGP from ClinVar PMID:16199547; IAGP from ClinVar PMID:30901137
- FAS (Fas cell surface death receptor): IAGP from ClinVar PMID:25741868
- YARS1 (tyrosyl-tRNA synthetase 1): IAGP from ClinVar PMID:25741868
- AARS1 (alanyl-tRNA synthetase 1): IAGP from ClinVar PMID:25741868
- MYO15A (myosin XVA): IAGP from ClinVar PMID:17546645
- RYR1 (ryanodine receptor 1): IAGP from ClinVar PMID:23919265; IAGP from ClinVar PMID:25741868
- TRRAP (transformation/transcription domain associated protein): IAGP from ClinVar PMID:25741868
- CLPB (ClpB family mitochondrial disaggregase): IAGP from ClinVar
- TMPRSS6 (transmembrane serine protease 6): EXP from CTD; IAGP from ClinVar; IAGP from OMIM; 6 more
- TYR (tyrosinase): IAGP from ClinVar PMID:19865097
- DNASE1L3 (deoxyribonuclease 1L3): IAGP from ClinVar PMID:25741868
- TUBB (tubulin beta class I): IAGP from ClinVar PMID:25741868

Further genes annotated to more specific terms (201):
AARS2 ABCB7 ABCC6 ACTA1 ADAMTS3 ALAD ALAS2 ALB APOB APOE APP ARID1A ARID1B ARSA ARSL ASCC1 ATP7A ATRX BCL11A C1QA CACNA1H CAD CALCRL CALR CBL
CCBE1 CDAN1 CDC42 CDK13 CFB CFTR CHRNA1 CLN5 COL17A1 COL1A1 CRP CRYBA1 CST3 CTSA CUL4B DHCR24 DHODH DNAH14 ECHS1 EHBP1L1 EPHB4 EPO F7 FCGR2A FEN1
FLT4 FLVCR1 FN1 FOXC2 FOXP3 FZD6 GALNT14 GATA1 GBA1 GDF15 GH1 GLDC GLDN GLRX5 GNB2 GPX1 GSR GSTM1 GSTT1 GUSB HAMP HBA1 HBA2 HBB HBD
HBG1 HBG2 HBS1L HCFC1 HFE HLA-DQB1 HP HSCB HSPA9 IGFBP3 IL1A IL1B IL6 INS IREB2 IRX5 ITGA2 KAT5 KEL KIF19 KLF1 KRAS LARS2 LBR LCN2
LOC106099062 LOC106099063 LOC107133510 LOC109951029 LOC110006319 LOC130005080 LOC130005082 LOC130005096 LOC130005102 LOC130005107 LOC130005109 LOC130005111 LOC130005114 LOC130005119 LOC130005124 LOC130005126 LOC130005129 LOC130005134 LOC130005140 LOC130005142 LOC130005154 LOC130005155 LOC130005158 LOC130005160 LOC130005166
LOC130005176 LOC130005178 LOC130005180 LOC130005181 LRP2 LZTR1 MB MDFIC MGAT2 MOCS3 MPO MT-ATP6 MT-CO1 MYBPHL MYO18A MYOM1 MYRF NEB NEU1 NKX2-5 NOTCH2 NSD1 PAFAH1B1 PIEZO1 PJVK
PLA2G6 PON1 PPP1R15A PRKAR1A PRPF19 PTEN PTPN11 PUS1 RAPSN RIT1 RNU6ATAC ROCK2 RYR3 SEC23B SERPINA11 SFTPA1 SHOC2 SLC11A2 SLC12A1 SLC14A1 SLC17A5 SLC19A2 SLC25A38 SLC26A3 SLC29A3
SLC4A1 SMARCB1 SOD1 SOD2 SOS1 SOX5 STEAP3 SUFU SVOPL TERT TF TFR2 TFRC THSD1 TK2 TNF TNNT2 TRIO TRNT1 UBN1 UGT1A1 UMPS UNC93B1 VPS13D WDR44
YARS2

Identifier: DOID:11252
Synonyms: Anemia, Hypochromic Microcytic, with Defect in Iron Metabolism; IRIDA; Iron-Handling Disorder, Hereditary; Iron-Refractory Iron Deficiency Anemia; Pseudo-Iron-Deficiency Anemia; TMPRSS6-RELATED CONDITION
Parent terms: is a anemia
Child terms with annotated genes: hypochromic microcytic anemia (45); thalassemia (147); hemolytic disease of the fetus (81); sideroblastic anemia (20); NEURODEGENERATION, EARLY-ONSET, WITH CHOREOATHETOID MOVEMENTS AND MICROCYTIC ANEMIA (1)
